Organism: Homo sapiens
Source: DSigDB
Evidence: ChEMBL activity

Targets (4):
- CYP1A2 (cytochrome P450 family 1 subfamily A member 2): AC50 794.33 nM; AC50 1584.89 nM
- CYP2D6 (cytochrome P450 family 2 subfamily D member 6 (gene/pseudogene)): Potency 398.1 nM; AC50 398.11 nM; AC50 794.33 nM; Potency 794.3 nM
- DRD1 (dopamine receptor D1): Potency 1258.9 nM
- TP53 (tumor protein p53): Potency 12589.3 nM

Compound: triflupromazine
